cadmium ion binding
Saccharomyces cerevisiae S288C, Gene Ontology annotations

Binding to a cadmium ion (Cd).

Identifier: GO:0046870
Synonyms: cadmium binding; Cd ion binding
Parent terms: is a transition metal ion binding
Aspect: molecular function
Evidence codes: IDA direct assay; IEA electronic annotation

Genes annotated directly (2):
- CUP1-2 (metallothionein CUP1-2): enables, IDA PMID:3902832; IEA
- CUP1-1 (metallothionein CUP1-1): enables, IDA PMID:3902832; IEA
